Organism: Homo sapiens
Source: miEAA, GO Annotations indirect mature

microRNAs (14):
hsa-miR-1303, hsa-miR-181a-5p, hsa-miR-193b-5p, hsa-miR-19a-3p, hsa-miR-19b-3p, hsa-miR-26b-5p, hsa-miR-3187-3p, hsa-miR-335-5p, hsa-miR-4435, hsa-miR-4701-5p, hsa-miR-4755-3p, hsa-miR-483-5p, hsa-miR-548s, hsa-miR-588

microRNA set: negative regulation of spontaneous neurotransmitter secretion (GO:1904049)
